Phenotype: EEG with frontal focal spikes
Species: Homo sapiens
Database: Human Phenotype Ontology gene annotations
Description: EEG with focal sharp transient waves of a duration less than 80 msec in the frontal region.
Identifier: HP:0012015
Parent terms: is a EEG with focal spikes; is a EEG with frontal epileptiform discharges

Genes with this phenotype in their diseases (6):
- SRPX2 (sushi repeat containing protein X-linked 2): Bilateral perisylvian polymicrogyria (ORPHA:98889, occasional)
- MCCC1 (methylcrotonyl-CoA carboxylase subunit 1): 3-methylcrotonyl-CoA carboxylase 1 deficiency (OMIM:210200, 1/1)
- SPTAN1 (spectrin alpha, non-erythrocytic 1): DEVELOPMENTAL DELAY WITH OR WITHOUT EPILEPSY (OMIM:620540, 2/9)
- GRIN2A (glutamate ionotropic receptor NMDA type subunit 2A): Landau-Kleffner syndrome (ORPHA:98818, frequent)
- PI4KA (phosphatidylinositol 4-kinase alpha): Bilateral perisylvian polymicrogyria (ORPHA:98889, occasional)
- ADGRG1 (adhesion G protein-coupled receptor G1): Bilateral perisylvian polymicrogyria (ORPHA:98889, occasional)
